Organism: Rattus norvegicus
Source: miEAA, miRWalk GO mature

microRNAs (3):
rno-miR-208a-3p, rno-miR-221-3p, rno-miR-222-3p

microRNA set: GO0042326 negative regulation of phosphorylation
